Regulon: AT5G08520 binding targets
Species: Arabidopsis thaliana
Database: Plant Cistrome DAP-seq (O'Malley et al. 2016)
Family: MYBrelated
Product: Duplicated homeodomain-like superfamily protein
GEO sample: GSM1925516
Assay: DAP-seq on PCR-amplified, unmethylated leaf genomic DNA
Peaks: 7980
Target rule: peak summit from 1,000 bp upstream to 200 bp downstream of the gene start

Genes with a peak near their start (2508):
AT3G27200, CEP2, AT3G28956, AT2G02590, AT1G20132, OEP16-3, CKS, TRM82, AT2G39000, AT1G45234, AT3G61360, AT3G05760, SKOR, RBCS2B, AT3G29410, RPL27, AT5G27790, AT4G29890, AT2G44020, AT3G19540, TAS1B, AT5G62576, AT4G10470, AT2G30740, AT1G25230,
MIR156c, AT5G27770, AGL85, AT4G01040, RALFL25, APG10, AT1G75190, AT5G54480, AT4G01000, AT3G19920, AT1G21830, AT4G10596, AT4G11810, AT1G62981, AT1G06420, MYB57, AT1G66310, AT5G22660, AT3G61920, AT5G08520, AT5G66607, AT3G59730, FOLB3, AT2G43540, AT1G52810,
SIS, AT3G55485, TZP, ZAT7, AT5G53940, AT5G37380, MLP31, SAB, ECIP1, LFY, PGLP2, RMA2, AT1G56050, AT4G36000, AT1G10770, AT2G25605, AT5G61300, UGT71C4, AT1G70190, TET3, AT4G26288, AT1G30670, AT1G23160, AT3G09032, AT5G44830,
PETE1, AT4G12100, AT1G10810, AT2G22088, SAMC2, AT2G01330, AT5G08050, CDC20.2, NUDT20, XXT4, BBX21, CHX15, AT2G18840, AT4G37220, AT3G01313, AT5G02940, AT5G65205, WRKY70, PSBO1, AT2G41610, NF-YB3, AT5G42200, AT2G39795, AT5G55570, AT1G56230,
AT1G64610, AT4G17616, GLYI4, AT1G10800, AT3G20557, LBD5, MYB21, LIN2, CDC27a, AT3G42780, STOMAGEN, AT5G11280, AT3G26720, RABG3E, AT4G26870, AT2G44735, ENT1, AT3G45242, AT1G15010, AT3G53550, FSD1, NHL3, LQY1, AFB2, AHL19,
BGAL10, CASP5, emb1211, AT2G18560, AT2G34000, RABH1e, APG12B, AT2G33255, AT5G62960, ABCC14, AT1G27290, AT4G21902, RL2, AT4G20362, AT2G36500, G6PD1, SULTR3;5, AT2G16015, P5CS1, AT1G07795, CYP96A10, AT4G33110, AT1G13609, LCR73, PI,
AT4G13263, AT4G16580, AT2G42240, AT1G14210, AT3G44700, AT1G54410, EMB2743, FPF1, AT4G18950, MC1, PORB, AT5G45520, AT3G10460, LCR35, AT5G04070, NYC1, AT1G07440, CYP71B12, MAKR6, AT5G61445, RLP4, CYP94D2, UPS2, AT5G03820, ASD1,
AT1G80950, AT2G20670, AT5G19473, MORF3, AT1G53560, YAB2, AT3G20365, QUL2, AT4G01516, B73, AT1G68845, SWEET8, AT1G15015, AT2G47120, AT4G28990, CA1, AT4G15430, AT2G10921, AT1G13460, AT3G14190, AT3G24250, AT2G31220, AT3G21460, PLPB, MIR417,
CYP706A7, AT2G37750, NdhL, AT4G08790, PRA1.F4, AT3G07670, AT1G28090, AT3G25120, AT5G08390, AT2G16050, RR3, RDM4, CYCD3;1, NAC046, AT1G08005, AT5G60460, AT5G63070, AT2G44120, AT3G09160, SUVH9, AT5G55970, EMB3108, AT3G53770, AT4G31330, AT1G78470,
AT5G41100, AT1G21327, AT4G28775, AT5G07870, AT4G18970, XID, AT4G01140, AT3G45252, AT3G06150, AT3G14040, AT2G39410, GH9B16, CYP705A32, UBC34, CYN, AT5G64870, MAPKKK14, AT5G56865, AT1G72060, AT2G43850, MLP329, HIPP21, AT3G05460, AT3G03240, AT1G78882,
AT5G66080, RPS5B, BUB3.2, MLH1, LHCA4, RPL12-B, DIN9, AT2G21110, NAC6, CLE10, SBT1.3, AT2G37370, PIP2B, AT5G61490, AT3G58390, AT1G05730, AT5G02021, AT5G44680, AT1G13650, PSBX, RABC2A, RBOHD, PDF1.4, AT5G57400, AT5G57181,
AT2G22955, AT2G02970, AT5G24490, AT4G27130, UBC8, AT5G55660, RBL, AT5G05130, MAP70-5, MIR869, SQE6, AT2G37035, AT3G23840, PLC5, VPS2.2, BT2, RTFL10, LHCB3, AT5G20810, AT1G20030, RBCS1A, TGA9, AT4G36268, ZAR1, RMA3,
NUDT18, AT5G10540, TBL7, AT1G50659, AT4G22820, AT1G71970, AT5G51380, PP2-A12, AT3G13040, AT1G72430, CW14, AT4G27810, LAP5, AT5G56400, AT2G35250, NF-YC1, AT2G29300, AT3G62540, AT1G68140, AT5G16420, CYP72A8, FIM5, AT1G30720, NIC1, BUB3.1,
AT2G40935, BLH6, AT1G33100, AT3G07380, PTAC6, AT2G06166, AT2G07200, AT3G60647, AT5G49320, AT1G02380, AT5G21222, AT5G26300, NAC007, AT3G04721, SNRK2.1, AT1G34220, RD28, ACX3, WRKY75, AT3G28810, AT5G54540, AT2G34840, MSRA5, TRXF2, SPL14,
AT5G59055, AT1G22140, AT1G68810, CCC1, AT3G09162, PDK, AT1G03320, AT4G19180, AT3G20280, AT1G16840, AT5G50310, CYP709B3, AT4G16790, AT3G52070, AT3G62010, AT1G27100, SCPL13, AT5G38850, CID3, SHH2, AT1G23350, MOT1, REN1, ICL, AT4G11190,
AT2G32275, KNAT1, AT1G51120, AT3G17950, ARA7, AT4G05350, AT3G29800, AT1G26410, AT1G23980, AT4G14500, UMAMIT19, AT5G56040, STI, TRFL7, AT3G62080, AT4G10870, AT1G02620, RSH3, AT4G26020, GPX1, JAL22, TSD2, SCL21, AT4G19940, AT2G05510,
LigB, AT2G24834, AT3G20555, AT5G43520, AT3G13672, ckl4, AT4G05095, SDC, AT4G16680, AT1G23150, AT2G42955, AT1G17545, PMP22, APC6, GBF1, AT1G11630, HSP70, AT1G63295, AT5G66330, MYB87, AT3G21950, AT1G56710, AT1G47730, RTL1, AT1G17860,
AT2G17830, KUP3, ROP2, EDA12, AT5G24460, AT5G58340, OLI2, AT5G25000, AT5G25860, AT5G57730, DDB1A, NF-YA8, HPR, AT5G38940, AT3G20380, AT1G52220, AT4G39753, MAPKKK21, LSD1, AT4G40042, AT5G26130, AT5G64270, LTP2, AT3G01190, AT3G46080,
AT1G07210, AT3G13433, PIFI, BRX-LIKE3, AT5G38290, AT5G54569, AT5G45973, AT1G45163, WNK7, AT1G53420, AT3G14140, ACX4, AT1G02305, CLE3, LUP5, Tudor1, AT4G27890, AT1G14270, mtLPD1, AT3G51930, NTRA, RKD1, AT5G58720, AT2G38420, CAO,
AT3G14430, SNX1, UGT85A1, AT1G59800, UGT74D1, SCL1, AT4G13495, APL4, CLS, AT1G56220, AT1G41920, AT4G17486, AT5G66940, RR19, AT5G02530, AT1G74470, AT1G33080, AT3G23270, AT4G16563, BKI1, AT1G73480, AT1G20300, CB5-E, EDE1, AT1G64870,
AT2G43320, SCPL27, DiT2.2, AT3G56480, AGL95, AT2G20760, TLP7, RABG3A, HSL1, CHLM, PnsB3, RUG3, AT3G62930, AT4G22214, AT4G34770, SCPL7, SNRK2-8, AT5G60142, AT2G32470, BIN4, PrfB3, AT5G46040, PRX52, LEA, AT1G77220,
AT5G53830, ML1, AT3G55430, AT1G77020, AT5G06380, PSAE-1, MEF21, ACT9, FED A, AT5G41420, AT1G11090, ERF1-3, PSBTN, CID6, AT5G27850, AT3G25600, AT3G51230, CYP79A2, AT3G05620, WRKY61, ARF22, AT2G14045, AT5G44565, AT4G03360, AT4G13100,
AT1G63530, ESC, FNR2, ALDH2B7, AT1G25300, AT3G20362, RABA6a, AT2G02103, AT4G09649, AT1G34070, AT4G35730, AT2G46995, AT3G04590, RTFL11, DAU2, AT1G02550, AT3G07260, AT4G17940, TET8, CYCD4;2, LCR39, AT2G46550, AT3G14595, GalAK, AT1G52070,
TIL1, AT4G01335, PSB28, AT3G51320, AT1G52820, AUR2, AT3G05327, AT4G11770, LON2, AT2G46670, AT2G15770, AT5G49530, AT3G45760, AT4G14490, TLP-3, AT4G00234, AT4G14260, EXPA21, AT4G26660, AT3G62160, AT4G28780, AT4G12820, RL5, AT4G30040, MEE34,
AT2G27950, CFIM-25, AT3G17712, AT1G34047, AT1G21380, AT3G45220, INT1, LpxC3, AT4G10950, AT3G59480, GATA7, AT3G46270, AT4G03590, AT2G41120, AT5G41690, ARP9, RPA2, AT5G44080, scpl30, AT4G31050, AT2G37960, emb2394, NUDT11, AT2G37362, AT5G09445,
INT4, AT1G33700, GMI1, AT5G55855, LCR8, AT5G16110, AT5G65370, AT2G25964, AT1G74458, AT3G33530, PRPL35, AT3G19895, BAM1, PSF1, AT4G12140, AT5G63740, AT4G01533, CSLE1, AT3G52105, AT3G29000, PIL6, AT5G51970, UMAMIT13, AT2G46220, AT3G18535,
FLA21, ATMAK3, ZFN2, ATX1, BT4, AT2G20625, AT3G30768, AT2G27310, AAE5, AT4G04957, NF-YC10, AT1G21780, AT3G06840, HR4, AT4G31460, RLP9, ATS2, AT5G26800, AT1G19070, AT3G26560, AT3G25080, CYP38, AT1G24420, LETM1, BMY3,
AT2G22905, CYP724A1, AT1G03150, LPA66, TTL3, AT5G58784, AT1G22120, RD19, AT5G27830, AT5G53710, SNRK2.10, GER3, AT5G15175, AT3G13140, AT1G76600, AT2G42180, AT3G56920, KUF1, AT1G33050, AT1G61860, AT5G21940, PCK2, NAS3, AT5G19950, MRU1,
GLU1, GRF6, AT5G60710, AT2G19050, AT4G04404, MIR167a, AT5G53840, PDE334, AT3G59926, AT5G41320, ATL2, ATPMEPCRB, AT5G11330, AT5G25754, AT3G29270, HMGB2, SBP1, AT1G63980, AT5G42530, GSR2, ABCG42, AT3G19610, BBX27, AT4G09647, AT5G38440,
RHS8, AT2G13690, AT3G11680, AT4G37432, PnsB5, PUM15, UGT71B6, AT2G33430, AT4G05590, BGLU45, GATA27, AT5G40945, AT4G14170, AT1G51370, AT4G08640, AT5G05200, PMH2, AT1G15890, HAK5, TLP9, AT1G76290, RHS18, AT2G25305, OEP37, GL2,
DEL2, AT2G36370, AT5G06560, AT5G12110, WIN1, ABCI17, TPS9, AT5G46600, AT2G42730, AT4G35200, AT5G43830, AT4G28030, AT3G12410, RPL15, AT2G06906, INO80, BBC1, AT1G23600, CDPK19, AT4G00305, AT5G44380, AT4G12090, LP1, SmD3, AT1G70782,
CYCP4;3, PHT4;6, AT2G05330, DML2, AT3G24130, AT2G27200, ACAT2, AT1G72570, KNU, AT2G35680, HHP2, AT1G49260, COG0212, AT1G21560, AT3G61763, EDS1, AT1G07860, AT1G17345, AT2G42140, AT2G25780, AT2G33160, NAS1, AT1G47497, YUC2, SULTR4;2,
MPK18, ABP1, CCR4, AT5G64780, AT1G09620, AT4G30910, AT5G61620, AT3G53190, AT4G26920, AT4G16630, AT3G48640, J8, AT5G36930, MIR848, AT1G72820, AT5G50345, DOG1, AT3G15450, AT3G07030, AT5G10350, HIR1, AT1G76110, MIR833a, AT3G26855, LCR44,
AT3G28958, AT4G21110, SPC98, AT5G50801, NAI1, AT2G01023, AT4G12530, ETR1, AT2G40110, LOS1, AtPOT1a, AT4G17250, AT1G22067, AT3G28040, CYP71B2, AT2G39170, INV-E, NAP, AT5G03590, CIP8, AT4G08630, AT4G13220, LDL3, AT4G14165, AT2G23970,
BGLU16, RANGAP2, AT1G24300, FBA7, AGL34, CLPP3, CDKC2, AT3G61390, ABCE3, AT1G34150, AT1G49650, DUR, AT1G51400, AT3G59620, ACX5, AT1G26800, AT1G17300, AT5G58787, ABCF1, AT4G31040, AT5G35930, AT1G20490, AT5G42955, AT2G37910, SNL1,
AT5G52130, AT2G15960, CHUP1, AT4G14530, AGD9, AT4G05630, AT5G46000, AT2G32820, AT4G15020, PIF3, AT5G14105, AT5G28465, AT1G02540, WRKY42, AT1G13520, AT3G01260, AT4G00600, AT5G06730, AT5G67620, CGA1, AT3G01323, AT1G74070, EMB3114, ATL4H, AT4G28290,
AT4G16670, AT1G33600, CRR3, OBP4, HSFA6A, WRKY32, AT1G72640, LRL2, AT3G14710, AT5G16410, AT5G65900, AT3G62070, AT1G20735, AT4G32080, ACHT4, AT4G39675, AT4G33120, PRP3, AT4G15830, LCR41, AT5G18650, FPS1, SYP112, AT5G62750, AT5G44585,
AT5G11020, AT5G06050, SRG3, AT4G15545, AT3G11800, AT3G07070, AT5G26320, AT4G26540, AT5G04250, NF-YC7, AT3G29010, PTR6, AT3G46310, PIRL7, AT4G30680, AT1G70780, AT4G29390, AT1G67590, AT5G60400, AT2G29340, FTSH12, AT1G28306, AT4G02930, IQD28, AT2G25697,
ATGA2OX1, APE2, AT4G02300, OTP85, AT2G11778, AT5G06770, AT3G48185, AT2G33940, SDHAF2, AT2G44730, BGLU22, AT5G33330, CHX17, AIL7, RLP27, AT5G49448, AT2G30660, AT3G18420, mtHsc70-1, AT4G04340, GHS1, AT1G14755, RLM1, AT1G78880, AT1G18720,
AT5G06370, AT1G15330, AT4G02900, AT5G63940, AT3G59940, AT3G58030, AT1G27050, AT5G65100, AT2G30300, AT1G05990, AT3G18350, AT3G09850, CYP96A8, HB-2, AT3G18170, AT1G64290, MIR319b, MEE27, AT1G21835, AT5G24735, AT3G19520, AT3G15530, AT1G20430, AT3G61950, AT1G08590,
AT5G10110, RALFL29, AT3G63220, CRK42, CPK6, GS1, ADT5, AT3G12460, AK-HSDH II, RBP1, AT3G45673, AFB5, AT2G41840, AT1G07220, AT1G02610, AT2G08986, GAPA, AT1G02760, CYP89A6, F3H, PSD2, AT2G14800, AT1G66790, AT3G28715, AT2G23093,
AT1G66220, AT4G27220, AT3G22220, AT3G22570, TPX2, AT1G55152, AT1G17450, SUC2, STP14, KAT5, ABF4, SDE5, ARR11, RBK2, LCR56, AT4G24480, AT3G60897, SK42, AT5G24210, AT5G49120, FRO7, LHCB4.1, AT1G55220, PFK6, TCH4,
AT3G55060, LTO1, AT3G54210, AT1G30475, PSAD-1, AT1G53010, AT1G50050, AT4G08395, AT1G20967, AT4G12810, AT4G08593, AT3G16560, AT5G24260, ACS4, AT3G62570, AT5G65880, AT3G06980, MYB116, KCS5, BBX28, AT5G61910, PSAF, GLX2-1, AT2G24830, AT5G02000,
AT4G36515, MYB53, AT3G24068, TBL12, AT2G18490, AT2G36780, AT3G19100, MPK19, FRO6, AT1G18990, NCED2, AT1G10490, AT5G19300, AT1G79950, AT5G61830, AT1G77040, TIM17-1, SERAT2;1, AAC2, AT3G22240, SVL2, SUS1, TOP1ALPHA, AT2G02840, AT3G60050,
AT1G28327, AT5G55520, PUP1, AT1G32030, AT4G02220, MIR156a, AT3G26510, HBT, GLB3, AT5G57330, PP2-B10, CLE2, G6PD5, EXPA5, AT3G28600, SEN1, AT3G58320, AT1G53610, AT1G07985, AT3G50674, AT1G29480, HAT2, AT1G27930, WRKY20, GATA10,
AT5G65207, AT1G26520, AT3G14910, UTR1, ATERDJ2A, ECA3, AT3G23245, AT5G56700, AT2G10975, AT1G76740, AT1G43770, STY46, AT4G32265, AT5G42223, AT3G21650, ARP5, AT5G52010, AT3G52955, AT4G36245, ELP2, UPL2, AT5G27330, AT3G46700, RBCS3B, CSR1,
AT5G04920, AT3G60790, AT3G42970, AT2G28680, AT4G15050, AT5G16650, STS, AT5G50360, RSH2, RCA, AT1G13530, RID3, ATPC1, AT3G57950, AT4G37440, AT2G40130, ATSAC1, AT5G43066, AT5G35480, CDT1A, PIP1B, PUT4, TPP2, FKBP13, NAC063,
AT3G29240, NF-YC4, AT5G34882, AT5G55640, FUT13, AT1G80970, AT5G05435, AT5G08580, TTG1, MEE14, AT5G27340, ATM2, CYP71, SNAP33, BON1, AT5G51910, AT4G31355, AT1G21610, AT5G65120, AT1G52342, LCR75, AT5G17960, GulLO6, AT3G46370, TLP1,
AT1G08985, AT5G58375, AT1G14940, ZF2, AT4G36770, AT5G24205, GATL3, AT2G37230, MIOX4, AT4G17740, AT5G67430, BAS, AT2G09838, AT1G75090, AT1G55475, AT1G64260, AT5G50110, AT3G18450, AT1G52050, IPP2, AT1G23149, SESA1, AT2G01720, AT4G38370, AT5G66520,
AT3G27835, AXR4, EDA24, TDT, AT1G64490, IRE1A, AT3G07730, bHLH38, AT4G16410, PUP6, RTFL21, GRIK1, AT4G04985, AT5G16960, AT1G24256, AT3G53775, AT5G13210, AT1G78170, AT1G65541, AT2G22650, ABS2, AT5G64400, AT4G39830, AT2G05645, AT3G13062,
MYBL2, TRN2, ARR15, AT4G38670, PDF1.3, CLE42, AT3G09990, AT5G27220, AT4G32340, AT5G22400, AT5G59230, AT3G13404, UGE1, WRKY49, AT1G34010, AT3G16350, AT4G29654, eIF6B, AT1G17285, AT5G11480, AT1G49460, AT4G00238, AT4G05070, AT1G75360, AT1G26815,
HA4, AT5G45660, AT3G49950, AT4G30490, AT5G49152, AT2G28120, SCRL24, AT2G09388, AT2G41730, AT4G32765, AT3G19660, AT3G28450, AT2G29310, AT1G54440, AT3G19663, AT1G10740, RD20, AT1G04480, TUB8, BRC1, AT4G08270, AT4G32375, BGAL9, AT5G55830, ARR3,
AT2G44030, AT4G24600, AT1G11070, AT3G12830, G18F, AT1G16450, PUP18, AT1G01490, AT3G15300, AT1G15290, KAPP, AT3G05625, MEO, AT1G28260, AT1G75180, AT1G56040, AT2G43030, AT5G64250, TBL20, MIR774a, NF-YC5, AT4G14200, AT3G09863, AT5G43790, AT5G52901,
PRK, AT5G24070, DIN2, AT1G68230, AT5G59080, AT5G06020, RS2Z33, AT5G58390, AT3G30769, AT4G30050, AT1G75460, NIP1;2, AT2G38180, LCR24, AT1G69090, AT3G19360, PDE340, AT1G47495, AT2G38410, LSH4, AT3G09020, AT1G52780, AT3G25790, AT4G12617, GUN1,
AT3G53040, AT4G27450, NTMC2T6.2, AT5G14480, UBP22, GAT1_2.1, RABA4a, AT3G29639, AT1G15045, AT1G03720, AT1G59880, AT1G73200, AT4G38490, AT3G23480, AT5G50340, PHT1;9, CYCB3;1, AT1G23440, AT3G27210, MYB78, AT1G33475, TUA2, XSP1, SOUL-1, AT4G11910,
HB21, AT1G76140, AT3G53850, AT4G21445, PMT6, AT1G35430, GUS1, AT3G48830, AT3G13061, AT2G27160, MUB1, AT1G68220, AT5G43490, AT1G74830, AT4G24380, AT2G41130, AT3G59300, AT3G26511, ESL1, AT3G04000, BGLU8, AT1G49290, AT2G42170, PIN7, AT2G34620,
AT1G05310, SCRL5, AT2G43440, GXM3, AT1G24250, AT2G13547, PSD, AT4G30370, AT2G47330, AT2G27535, MIR391, AT1G23390, AT1G48220, BGAL7, VIM1, NGA3, LBD41, AT1G30925, AT5G20225, CRT1a, AT3G13700, AT1G34030, AT2G05320, PRA1.B3, AT1G75340,
AT2G01580, UPL5, LCR20, AT2G40570, HDG3, NiaP, ACHT5, AT5G03310, LHCB2.2, GUT15, AT5G51390, SLK1, LEP, AT1G22630, AT4G33480, AT5G44260, AT1G48990, AT2G03933, AT2G22482, ERDL6, RPN13, LCR21, AT1G50470, ORP3C, CRLK1,
LOX2, SLD5, AT4G14270, TAF12, AT1G63600, PSRP2, BEH1, AT1G52100, AT5G11490, PKS2, AT1G26620, AT2G36770, DET3, SKIP1, AT3G59670, cwINV4, AT5G51680, AT5G06360, AT4G27700, AT4G15970, AT2G17170, AT4G12590, AT4G22520, WIH1, YUC6,
AT4G10500, HB32, EXLB1, TBL8, AT3G13435, TASIR-ARF, AT1G11572, AT5G56440, AT5G11340, OCT4, MHX, AT1G65570, AT5MAT, SEOR1, AT1G17410, PAT2, PnsB4, FUS3, AT1G07040, AT3G49307, AT2G33051, ATA20, WNK9, BGAL8, AT1G01170,
AT5G19270, AT5G28500, AT5G04480, AT4G23590, NAC044, ERF73, NHO1, XRN4, ATI2, AT3G50720, AT3G13120, PIRL4, ATMDAR2, SR, MIR413, BT5, KRP2, AT3G43710, ROH1, ACHT1, AT4G20450, AT1G62210, AT5G15140, EIF2, AT5G05420,
bZIP4, AT4G18975, AT1G54590, AT5G16235, CKX6, AT3G28480, AT2G38870, PRA1.C, AT4G35130, PTAC13, NADK1, SGP2, AT1G17850, AT2G22821, STY2, GALK, POR, AT5G06330, CAT5, GA20OX4, AT5G29560, AT4G28080, AT2G43270, AT1G74929, AT1G44830,
AT2G25670, AT1G52870, AT1G34575, AT5G65360, RPS19, CLO4, AT2G38480, RMA1, AT1G07700, RPS17, NOV, AT5G11560, GDU5, AT1G72645, AT4G10170, AT1G60750, GAUT9, AT3G59660, AT3G25290, SKIP2, AT4G05220, AT1G80440, TIP2;2, AT1G62760, AT5G02460,
AT2G37470, AT5G56430, AT5G55650, AT5G16375, AT4G19580, AT1G13810, CKB2, AT5G55690, AT2G38250, NRPB7, DL1B, AT4G15240, LCR37, RKD4, PSAD-2, AT1G32280, AT3G63040, AT5G50361, AT4G06534, WIH2, AT5G47170, PSB27, AT5G66053, NFD2, AT2G22790,
TPPH, AT3G49450, AT5G10950, UBC5, AT4G28670, AT4G08151, AT1G57775, AT3G24070, AT3G60410, AT4G31510, ALY3, LHCB4.2, AT5G53635, NDL1, AT1G29965, PLDALPHA1, AT5G61540, AT1G53550, ACA7, AT5G66650, AT4G26365, AT1G69510, AT5G24890, AT1G65230, AT5G63190,
UBP1, ACA5, AT1G60000, LRS1, UMAMIT6, PUP3, BZIP53, AT5G47900, RPL24, ICME-LIKE1, AT3G06970, AT1G23230, AT1G55230, AT5G64180, AT1G04830, AT2G15029, AT4G05071, AT3G13677, AT1G51250, ML4, AT3G50300, CRR4, SNC1, AT3G61370, AT4G35725,
NRT1.8, AT1G20970, AT1G18485, GT-1, YUC5, MYB24, NADP-ME1, AT1G48490, AT2G42640, LOG7, J3, AT5G35100, CYCP4;1, AT3G27870, HB1, AIG1, bZIP1, AT2G40910, PDH-E1 ALPHA, CID9, AT1G44180, AT1G14518, AT3G15570, AT5G40630, AT1G05150,
AT5G12900, RALFL12, AT1G60913, AT3G42380, CGL1, BPS1, AT3G30770, HFR1, AT5G40900, AT3G09035, FXG1, AT1G14315, TPS8, SSR16, PSAH2, DOF4.7, AT5G06165, AT5G65660, AT3G29431, AT1G68700, AT1G17255, PTR2, CIA2, CIPK17, AT4G08160,
AT2G17055, M10, HTA13, HB31, Mfl1, AT5G10460, PIRL5, AT2G41790, LHCB2.1, AT2G28720, ARAD1, AT4G23610, ATMPK13, AT3G15930, NUDX27, GRF2, VPS25, AT1G78850, CBF1, AT5G26146, TOM7-2, AT1G67865, OZF2, AT3G01316, AT2G22580,
UMAMIT46, AT3G04600, MED19A, TRZ4, AT5G22520, AT4G05631, AT4G04601, PLDDELTA, AT5G01140, AT4G35670, AT3G23950, AT3G22210, AT3G59580, TES, GPAT1, AT3G52680, CIL, CYCA3;4, RBL1, AT5G13825, AT5G51795, AT5G52780, AT1G11640, AT2G15610, WTF1,
AT4G17390, ABAP1, AT2G23118, MIR169a, AT2G41250, OXS3, AT4G21920, UGD2, AT1G21500, ZW18, CYP81D11, AT2G24600, PRORP3, PSRP4, EDA3, AT3G43850, AT1G15650, AT4G03113, KELP, AT5G14510, CRK34, AT1G76720, AT5G10150, AT3G17570, G1,
AT4G37250, SNG1, AT5G63260, AT5G42690, AT5G27800, AT5G35475, AT2G03750, AT5G23430, AT3G28870, AT3G58060, AT1G33260, AT3G45990, DIP2, IAGLU, LHT2, AT4G17830, AT1G52860, AT2G34580, AT3G06750, AT4G05230, MAPKKK6, DGD1, AT4G31620, AT1G10980, FKBP15-1,
AT1G15002, AT5G66430, KT1, CDG1, LCR30, AT3G13437, AT1G63522, AT1G78450, AT2G19340, AT4G01130, AT3G11690, GBF2, NATA1, AT5G41470, PUX2, AT4G16024, AT2G21250, AT3G43240, HMG1, AT1G09900, ATL9, MIR169d, AT3G22421, AT3G61389, AT3G49650,
AT3G05860, AT1G26580, AT3G05150, AT5G56100, ACX1, AT4G28430, AT5G64395, AT4G14930, AT1G53163, AT3G16712, CPUORF47, AT5G16860, CLE40, AT1G21580, PRP40A, AT3G58180, AAPT1, emb2184, AT2G11891, AT3G14185, AT3G01311, AT2G35170, FTSH11, PPT2, AT1G27270,
AT5G65260, AT4G14780, AT1G76700, LEC1, NAC052, AT2G01810, AT5G53720, AT5G02650, AT4G21620, KINESIN-12B, CYCP2;1, AT3G02555, AT2G25830, DGR2, AT3G51660, AT5G20180, AT3G59230, AT1G17540, NAC006, PCME, QQS, CSY2, APK4, WIN2, AT1G50040,
AT1G19397, UMAMIT33, AT5G24370, AT5G55132, ERD15, AT1G66000, MOS7, KING1, MEF22, AT4G19750, APO1, AT3G24542, RP1, AT3G30390, RBP45B, C/VIF1, MIR396b, PORA, AT5G63480, MAP2A, AT3G55070, AT1G32630, AT1G36992, AT2G43880, AT5G62800,
PMR6, AT1G73710, AT5G06440, AT5G67488, AT5G38790, AT5G62627, BGAL4, AT1G09890, ANK, AT1G62320, La1, DCL4, AT2G22145, AT3G48120, AT5G53570, HDT4, FAD5, AT3G15585, AT2G24550, CAT1, AT5G23405, GYRB2, AT2G21580, AT5G12340, AT4G24974,
BIP1, MPK14, AT4G05620, AGP16, MPK17, AT5G49640, DIS2, AT2G30530, CWINV2, AT4G13575, CRK, AT1G31835, AT1G31750, AT5G49920, AT1G51900, RBCS1B, AT2G22200, AT5G11720, TRB2, ALAAT2, PRH75, AT4G12980, NAC105, ECI1, IAA29,
AT3G04184, STP2, ALB1, AT1G49010, AT1G80960, PKT3, CYP96A13, AT5G40460, AT3G16120, AT1G37020, AT5G16330, CYP704B1, AMY3, PYL10, GATA5, NFXL2, AT1G54260, AT2G18180, IBR3, AT1G78760, MIR865, BGLU1, ACO3, AT5G67510, AT4G10080,
AT5G51105, AT3G06070, CYP702A1, AT3G56350, MYB48, SUC9, AT5G08400, J11, AT2G37840, AT3G15180, AT1G49930, AT3G02640, AT2G30720, AT3G25130, AT1G36675, AT3G58920, AT1G62780, AT5G52820, UGE3, APS1, AT5G10120, AGL23, OVA6, AT2G33930, AT1G66720,
AT5G20860, AT3G44810, AT5G54520, TET5, AT2G05160, MIR859, AT2G17033, AT3G16310, AT5G42860, MEB1, AT5G37430, AT4G00695, AT1G72200, AT1G64340, MRL7-L, AT1G03220, AT2G32788, AT4G09070, PETC, AT1G66300, AT2G31820, AT5G15280, AT2G45610, AT3G62550, AT2G04280,
THFS, AT1G60060, AT3G55240, AT1G11920, AT2G27780, AT5G10530, CYP706A5, ALA1, AT3G60060, IMPA-2, HEMA3, MIR159b, EMB1865, AT5G20030, AT4G17180, AT4G25940, AT5G62650, AT1G50930, AT3G25640, AT3G06868, AT4G18440, LHCB5, GATB, FUT11, AT4G17810,
AT2G31990, AT3G23880, BGLU36, GLIP7, AT1G12440, AT4G19500, PPT1, AT5G07170, AT1G78890, SNL3, AT2G04690, AT4G11355, bZIP7, AT1G63790, AT1G28120, MEKK3, GOS11, AT5G03580, AT5G37230, APC11, PMAT1, AT2G17410, AT1G79060, AT4G33910, AT5G38510,
PSBO2, AT5G52880, EHD2, PYL7, AT3G50730, AT4G04790, ANAC026, GSTF5, AT4G05250, AT5G06670, CKI1, AT2G21530, AT5G06610, AT2G20170, AT3G47800, PBB1, AT1G49920, HEMD, HB30, BRCC36A, AT2G25280, ADF2, NRP2, AT1G56210, CHL,
AOC2, AT5G57887, AT5G39535, PUCHI, AT2G26030, AT1G55170, ATPD, AT3G05100, AT1G56418, SAC52, PUB8, AT5G49710, GEX2, ATG2, RD21A, PIP2A, ADNT1, AT1G31760, MLP43, AT3G48200, AT1G10586, AT5G46770, AT3G07400, AT3G26561, GAMMA CA3,
AT3G41761, UPF3, AT3G05910, AT2G42190, AT3G50320, ATG8E, AT5G59410, AT1G32172, AT3G33528, AT5G04860, AT3G59070, YSL5, AT5G66370, IGPD, AT5G02160, AT5G24480, AT2G13290, AT2G16225, AT3G56360, AT2G04570, AT5G17540, AT1G57600, CSY1, AT2G04790, IMP4,
AT4G38690, AT3G12290, AT5G26673, AT4G16770, FAS2, GAPA-2, PPa4, ATGP4, AT3G54150, AT2G43535, AT1G48170, AT5G03180, AT3G13500, AT1G22651, PHB3, FZL, PFA-DSP3, AT5G29624, UGT73D1, WRKY46, HK2, UPS1, ATB' ALPHA, AT1G12320, CRY2,
HVA22C, AT5G64880, JAL34, AT4G11990, AT2G25640, AT5G46010, AT1G22110, LON3, MIR156f, CPSF100, AT2G42920, AT3G47840, CRY1, AT1G63210, SCRL7, emb2726, AT1G50980, AT2G03460, AT1G68580, AT4G28770, AT4G30380, AT4G26820, AT1G76185, AT2G16980, AT4G35530,
AT1G47740, AT1G61760, AT1G02952, AT1G05577, AT1G50060, AT1G07750, AT4G14720, GolS10, AT1G78830, AT5G58030, AT5G38396, AT2G47340, BCA6, AT3G02750, AT4G36390, AT1G63590, AT2G02490, EIF3G2, AT1G01180, EXO70D2, AT4G30940, AT5G54890, AT5G60760, AT5G42490, AT5G52815,
AT5G59385, AT3G11460, PSRP5, AT5G17350, AT1G15610, AT5G15220, LHCB4.3, BBX14, AT5G39080, AT1G06148, AT4G32030, AT1G17147, AT3G23080, AT1G17960, AT1G55680, AT5G03560, DXR, AT1G43171, MPL1, AT3G54160, AT2G29970, AT3G23170, AT5G25290, AT3G01230, AT1G31040,
DRT112, AT5G51030, ATL15, AT2G37990, AT3G01750, AT2G28220, AT4G35750, AT1G67470, AT1G21550, HVA22E, AT5G63250, AT2G32500, AT3G52060, FAD8, AT3G11100, ULP1A, AT5G39645, ECT4, SPP1, DVL21, AT4G32060, KU70, AT4G11985, PBP1, AT2G42900,
PSBY, AT5G65910, AT2G03550, MIOX2, AT3G20240, ABCG43, MIR852, AT3G51325, SYP131, AT4G16355, AT5G22080, AT5G14110, AT3G45730, AT5G53750, AT1G59535, AT3G62060, DFD, PSAN, AT3G05936, AT2G07290, ATXRCC1, AT4G40011, AT3G62422, AT5G61590, CZF1,
AT3G51171, AT2G33640, AT2G28426, AT1G13230, ERD14, AT4G33280, AT1G31240, AT3G26920, AT5G56200, AT2G18670, AT1G03710, THY-1, AT1G49280, GDPD6, PAB1, XTH3, RAB7A, CDA1, AT5G66590, UPB1, U2.2, AT4G30690, AT4G27885, AT1G26930, MEI1,
AT5G17500, AT5G57970, AT4G37180, AT1G78060, AT3G15290, AT5G22990, AT5G24570, CLE11, AT3G19515, AT1G05291, AT2G35260, TPS2, AT4G08360, AT1G19230, ZIP8, AT3G23970, MIR861, AT5G28050, AT1G60070, AT1G74490, AT3G12775, AT1G11925, AT1G63550, FBA5, AT1G26916,
AT1G29640, MGL, AT5G64460, AT1G69485, AT5G19190, AT5G14080, AT2G04900, AT5G52605, NAC089, BCB, LHCA2, MGT5, HD2B, AT4G16840, AT2G27330, AT2G04190, AT2G25890, AT5G24650, ARL, SPDS3, PHT2;1, AT1G65990, AT2G38570, PSAL, AT1G02965,
AT1G09460, AT2G15740, AT4G29050, GulLO3, AT1G63105, XERO1, AT2G21185, CSLG2, AT2G04840, AT3G01202, MES8, AT1G14650, AT4G13230, AT1G04470, AT5G23989, AT4G36860, AT3G55020, NTT, ABCG30, CYP76C6, CSTF77, AT3G18430, TO1, AT3G07660, AGP9,
AT5G44306, NUDT21, AT3G15440, OXP1, AT4G01330, AT3G51250, AT5G44375, AT2G24240, NPR3, RUP1, AT1G70770, HXK1, PSBR, DAR7, AT2G16380, AT4G02400, NAM, AT5G26620, AT4G29520, OVA5, NIP6;1, AT2G19350, AT2G41600, AT3G14240, AT3G04560,
AT1G29730, AL4, AT3G17940, AT4G03038, AT2G33200, AT4G02210, CCL, PUM24, XTH11, AT1G78010, QSOX1, DIN11, AT3G02560, AT5G62340, GH9B13, AT3G06920, P4H5, AT5G40490, FER, AT1G54420, Fes1C, PIF4, PI4K GAMMA 4, AT4G15820, AT3G44713,
AT1G14686, LDL2, AT2G33550, AT3G45740, AT5G45990, AT1G51480, AT1G05060, MYB27, AT2G16668, AT4G37710, PUM23, MPK20, TBP1, AT2G45710, AT3G22430, AT1G34380, AT5G56390, ADT6, MIR390a, PP2-B15, AT4G22750, IREG2, AT4G16444, AT1G75260, GLL22,
CNX2, SESA5, GT13, AIRP2, ARA1, AT3G16220, AT1G48780, ACX2, SUVH7, AT3G22550, F8H, CSLB04, PR4, HVA22G, AT3G13662, AT5G63520, WRKY39, PnsL1, AT1G42960, AT2G22880, AT1G12310, AT1G28250, AT1G69680, AT5G44660, AT1G35614,
AT3G13403, AT3G13350, AT5G48590, SR1, AT1G51130, DOT3, AT5G42470, AT5G26270
